# GOBP_POSITIVE_REGULATION_OF_CYTOKINE_PRODUCTION_INVOLVED_IN_IMMUNE_RESPONSE

Organism: Mus musculus
Source: MSigDB 2026.2.Mm, GO biological process

positive regulation of cytokine production involved in immune response

Members (74):
- Tnfrsf14 (tumor necrosis factor receptor superfamily, member 14 (herpesvirus entry mediator))
- Dhx36 (DEAH-box helicase 36)
- Il6 (interleukin 6)
- Cd81 (CD81 antigen)
- Irf5 (interferon regulatory factor 5)
- Inava (innate immunity activator)
- Wnt5a (WNT family member 5A)
- Il1b (interleukin 1 beta)
- Rtn4 (reticulon 4)
- Trim6 (tripartite motif-containing 6)
- Clec7a (C-type lectin domain family 7, member a)
- Il18 (interleukin 18)
- Gimap3 (GTPase, IMAP family member 3)
- Laptm5 (lysosomal-associated protein transmembrane 5)
- Sectm1a (secreted and transmembrane 1A)
- Xcl1 (chemokine (C motif) ligand 1)
- Sash3 (SAM and SH3 domain containing 3)
- Lacc1 (laccase domain containing 1)
- Sema7a (sema domain, immunoglobulin domain (Ig), and GPI membrane anchor, (semaphorin) 7A)
- Tbx21 (T-box 21)
- Scimp (SLP adaptor and CSK interacting membrane protein)
- Slamf1 (signaling lymphocytic activation molecule family member 1)
- Spon2 (spondin 2, extracellular matrix protein)
- Il1r1 (interleukin 1 receptor, type I)
- Ddx1 (DEAD box helicase 1)
- Clnk (cytokine-dependent hematopoietic cell linker)
- Cd7 (CD7 antigen)
- Sectm1b (secreted and transmembrane 1B)
- Fzd5 (frizzled class receptor 5)
- Dennd1b (DENN domain containing 1B)
- Sphk2 (sphingosine kinase 2)
- Ffar2 (free fatty acid receptor 2)
- Tnfsf4 (tumor necrosis factor (ligand) superfamily, member 4)
- Traf6 (TNF receptor-associated factor 6)
- Nod2 (nucleotide-binding oligomerization domain containing 2)
- Malt1 (MALT1 paracaspase)
- Nmur1 (neuromedin U receptor 1)
- Kit (Kit proto-oncogene receptor tyrosine kinase)
- Mif (macrophage migration inhibitory factor (glycosylation-inhibiting factor))
- Ifng (interferon gamma)
- Gimap5 (GTPase, IMAP family member 5)
- Rigi (RNA sensor RIG-I)
- Cd36 (CD36 molecule)
- Il18r1 (interleukin 18 receptor 1)
- Cd55b (CD55 molecule, decay accelerating factor for complement B)
- Il21 (interleukin 21)
- Tlr2 (toll-like receptor 2)
- Sirt1 (sirtuin 1)
- Tlr4 (toll-like receptor 4)
- Cd74 (CD74 antigen (invariant polypeptide of major histocompatibility complex, class II antigen-associated))
- Plcg2 (phospholipase C, gamma 2)
- Cd55 (CD55 molecule, decay accelerating factor for complement)
- Cd160 (CD160 antigen)
- Il4 (interleukin 4)
- Nmu (neuromedin U)
- Fcer1g (Fc receptor, IgE, high affinity I, gamma polypeptide)
- Cd226 (CD226 antigen)
- B2m (beta-2 microglobulin)
- Gata3 (GATA binding protein 3)
- Prkcz (protein kinase C, zeta)
- Arid5a (AT-rich interaction domain 5A)
- Htr2a (5-hydroxytryptamine (serotonin) receptor 2A)
- Mavs (mitochondrial antiviral signaling protein)
- Ddx21 (DExD box helicase 21)
- F2rl1 (F2R like trypsin receptor 1)
- Map3k7 (mitogen-activated protein kinase kinase kinase 7)
- Ticam1 (TIR domain containing adaptor molecule 1)
- Nlrp3 (NLR family, pyrin domain containing 3)
- Tek (TEK receptor tyrosine kinase)
- Rsad2 (radical S-adenosyl methionine domain containing 2)
- Nr4a3 (nuclear receptor subfamily 4, group A, member 3)
- Hk1 (hexokinase 1)
- Ffar3 (free fatty acid receptor 3)
- Traf2 (TNF receptor-associated factor 2)

Exact source: GO:0002720
